P5.ppa
Caenorhabditis elegans, WormBase anatomy annotations

post-embryonic cell of pedigree P5.ppa

Identifier: WBbt:0007256
Parent terms: is a post-embryonic cell

Genes expressed here (33):
- alx-1 (Apoptosis-linked gene 2-interacting protein X 1): WBPaper00026869
- cdf-1 (Cation diffusion facilitator family protein 1;Zinc transporter 1): WBPaper00005255
- ceh-20 (Homeobox protein ceh-20): WBPaper00028766
- cki-2 (Cyclin-dependent kinase inhibitor domain-containing protein): WBPaper00034720
- cwn-2 (Protein Wnt-2): WBPaper00028436
- dab-1 (PID domain-containing protein): WBPaper00006219
- daf-12 (Nuclear hormone receptor HR3;Nuclear hormone receptor family member daf-12): WBPaper00004181
- ddb-1 (DNA damage-binding protein 1): WBPaper00028868
- dep-1 (Receptor-type tyrosine-protein phosphatase dep-1): WBPaper00025197
- dre-1 (F-box domain-containing protein;F-box protein dre-1): WBPaper00029151
- ect-2 (Protein ECT2): WBPaper00026774
- egl-17 (uncharacterized protein): WBPaper00003045
- egl-18 (Putative transcription factor egl-18): WBPaper00005609; WBPaper00006429
- eor-1 (C2H2-type domain-containing protein;Zinc finger protein): WBPaper00005344
- eor-2 (EOR-2): WBPaper00005344
- eps-8 (SAM domain-containing protein;SH3 domain-containing protein): WBPaper00027626
- gon-4 (GON-4-like protein): uncertain, WBPaper00004450
- let-765 (Protein strawberry notch homolog): WBPaper00036029
- lin-12 (lin-12/Notch intracellular domain): WBPaper00002277
- lin-17 (Frizzled-4): WBPaper00002543
- lin-25 (Protein lin-25): WBPaper00003330
- lin-36 (Protein lin-36): WBPaper00003632
- lst-5 (C2H2-type domain-containing protein): WBPaper00050572
- mir-84 (ncRNA): WBPaper00025025
- mom-2 (Protein mom-2): WBPaper00024383; WBPaper00028436
- pig-1 (Maternal embryonic leucine zipper kinase): uncertain, WBPaper00027680
- plx-1 (Sema domain-containing protein): WBPaper00005257; WBPaper00025240
- pry-1 (Axin-like protein pry-1): uncertain, WBPaper00005278
- sel-2 (Putative neurobeachin homolog): WBPaper00028987 | uncertain, WBPaper00005281
- sel-8 (Protein lag-3): uncertain, WBPaper00004207
- smp-1 (Sema domain-containing protein;Semaphorin-1A): WBPaper00025240
- sur-2 (Mediator of RNA polymerase II transcription subunit 23): WBPaper00002286
- vang-1 (Vang-like protein): WBPaper00032129
